RNF168 (Homo sapiens): relations recorded in curated interaction databases

RNF168 interacts with ALAS1 (IntAct/BioGRID) [PMID 32296183]; ATF6 (BioGRID) [PMID 34623328]; BCL10 (BioGRID) [PMID 24732096]; BRCA1 (IntAct/BioGRID) [PMID 29656893, 31501315]; BRCA2 (BioGRID) [PMID 28240985]; BRD4 (BioGRID) [PMID 32416067]; CCDC174 (IntAct/BioGRID) [PMID 26496610]; COP1 (BioGRID) [PMID 37689310]; DBN1 (BioGRID) [PMID 27558965]; DCTN1 (IntAct/BioGRID) [PMID 22939629, 32814053]; DDX1 (BioGRID) [PMID 22939629]; DDX21 (BioGRID) [PMID 27558965]; DENND10 (IntAct/BioGRID) [PMID 26496610]; DGCR8 (BioGRID) [PMID 34188037]; DHX15 (BioGRID) [PMID 27558965]; DHX9 (BioGRID) [PMID 27558965, 33529165]; ECPAS (BioGRID) [PMID 20682791]; ENTREP1 (IntAct) [PMID 34927784]; EWSR1 (BioGRID) [PMID 22939629]; FOXM1 (BioGRID) [PMID 27526106]; GTF2F2 (IntAct) [PMID 20195357]; H1-0 (IntAct/DIP) [PMID 26503038]; H1-10 (IntAct/DIP) [PMID 26503038]; H1-2 (IntAct/DIP/BioGRID) [PMID 26503038, 29233925]; H2AC11 (BioGRID) [PMID 27462807].
RNF168 interacts with H2AC13 (BioGRID) [PMID 27462807]; H2AC15 (BioGRID) [PMID 27462807]; H2AC16 (BioGRID) [PMID 27462807]; H2AC17 (BioGRID) [PMID 27462807]; H2AC18 (BioGRID) [PMID 21041483, 28406400]; H2AC19 (BioGRID) [PMID 21041483, 28406400]; H2AC20 (BioGRID) [PMID 19203578, 21041483, 22492721, 22980979, 24518117]; H2AC25 (IntAct/DIP) [PMID 26503038]; H2AC4 (BioGRID) [PMID 19203579, 27153538, 29233925, 31376412, 31501315, 33022275 and 2 more]; H2AC8 (BioGRID) [PMID 19203579, 27153538, 29233925, 31376412, 31501315, 33022275 and 2 more]; H2AX (IntAct/BioGRID) [PMID 19203578, 19500350, 27345151, 29499138, 31533041, 32424115]; H2AZ1 (BioGRID) [PMID 26508657, 28506460, 32424115]; H2BC21 (BioGRID) [PMID 21041483, 24518117]; H2BC3 (BioGRID) [PMID 19203579, 33710666]; H3C1 (BioGRID) [PMID 36089195]; H3C10 (BioGRID) [PMID 36089195]; H3C11 (BioGRID) [PMID 36089195]; H3C12 (BioGRID) [PMID 36089195]; H3C2 (BioGRID) [PMID 36089195]; H3C3 (BioGRID) [PMID 36089195]; H3C4 (BioGRID) [PMID 36089195]; H3C6 (BioGRID) [PMID 36089195]; H3C7 (BioGRID) [PMID 36089195]; H3C8 (BioGRID) [PMID 36089195]; H4C1 (BioGRID) [PMID 30804502].
RNF168 interacts with H4C11 (BioGRID) [PMID 30804502]; H4C12 (BioGRID) [PMID 30804502]; H4C13 (BioGRID) [PMID 30804502]; H4C14 (BioGRID) [PMID 30804502]; H4C15 (BioGRID) [PMID 30804502]; H4C16 (BioGRID) [PMID 30804502]; H4C2 (BioGRID) [PMID 30804502]; H4C3 (BioGRID) [PMID 30804502]; H4C4 (BioGRID) [PMID 30804502]; H4C5 (BioGRID) [PMID 30804502]; H4C6 (BioGRID) [PMID 30804502]; H4C8 (BioGRID) [PMID 30804502]; H4C9 (BioGRID) [PMID 30804502]; HERC2 (BioGRID) [PMID 20023648]; HNRNPM (BioGRID) [PMID 27558965]; JMJD1C (IntAct/DIP/BioGRID) [PMID 24240613]; KDM1A (BioGRID) [PMID 24217620, 25999347]; KDM4A (BioGRID) [PMID 22373579]; KIF5B (BioGRID) [PMID 22939629]; KMT5A (BioGRID) [PMID 31760894, 33710666]; LAPTM5 (BIND/IntAct/BioGRID/HPRD) [PMID 15231748]; LIMA1 (BioGRID) [PMID 27558965]; MACROH2A1 (BioGRID) [PMID 32424115]; MARCHF5 (BioGRID) [PMID 34964862]; MKI67 (BioGRID) [PMID 27558965].
RNF168 interacts with NCL (BioGRID) [PMID 27558965]; NUB1 (IntAct/BioGRID) [PMID 26496610]; PABPC4 (BioGRID) [PMID 27558965]; PALB2 (BioGRID) [PMID 28240985]; PARP1 (BioGRID) [PMID 30037213]; PCM1 (BioGRID) [PMID 27558965]; PDCD11 (BioGRID) [PMID 27558965]; PDIA4 (IntAct/BioGRID) [PMID 30021884]; POC1A (BioGRID) [PMID 22939629]; PSMD11 (IntAct/BioGRID) [PMID 26496610]; RABGEF1 (HPRD) [PMID 16499958]; RAI14 (BioGRID) [PMID 27558965]; RET (BioGRID) [PMID 27558965]; RHOC (BioGRID) [PMID 33865221]; RIPK2 (BioGRID) [PMID 34623328]; RNF11 (BIND/IntAct/BioGRID/HPRD) [PMID 15231748, 32814053]; RNF126 (BioGRID) [PMID 30529286]; RNF169 (IntAct) [PMID 21252943]; RNF4 (BioGRID) [PMID 29180619]; RPRD1B (IntAct/BioGRID) [PMID 26496610]; RPS27A (DIP) [PMID 22266820, 26503038]; SLFN11 (BioGRID) [PMID 33536335]; SMARCA5 (BioGRID) [PMID 23264744]; SNCA (IntAct) [PMID 32814053]; SQSTM1 (BioGRID) [PMID 27345151, 35224690, 36331508].
RNF168 interacts with SRCAP (IntAct/BioGRID) [PMID 26496610]; STAT1 (BioGRID) [PMID 30506884]; SUMO1 (BioGRID) [PMID 27558965]; SUMO2 (BioGRID) [PMID 26675234]; SUMO3 (BioGRID) [PMID 26675234]; TACC3 (IntAct/BioGRID) [PMID 26496610]; TAF15 (BioGRID) [PMID 22939629]; TBP (IntAct/BioGRID) [PMID 26496610]; TJP1 (BioGRID) [PMID 27558965]; TNFAIP3 (BioGRID) [PMID 29233925]; TOP2A (BioGRID) [PMID 27558965]; TP53BP1 (IntAct/BioGRID) [PMID 20016603, 21552324, 22884692, 25999347, 29499138, 29656893 and 1 more]; TRIM8 (IntAct/BioGRID) [PMID 32296183]; TRIP12 (IntAct/BioGRID) [PMID 22884692]; UBA52 (DIP) [PMID 22266820, 26503038]; UBB (IntAct/DIP/BioGRID) [PMID 16499958, 22266820, 26503038, 27558965]; UBC (IntAct/DIP/BioGRID) [PMID 22266820, 22742833, 26503038, 28240985, 28406400, 29330428 and 1 more]; UBE2D1 (BioGRID) [PMID 26508657, 27462807, 31501315]; UBE2D2 (BioGRID) [PMID 29643511, 30529286, 36331508]; UBE2D3 (BioGRID) [PMID 19500350, 22373579, 24518117, 28244869, 33022275]; UBE2E1 (BioGRID) [PMID 22492721]; UBE2E2 (BioGRID) [PMID 33529165]; UBE2G2 (IntAct/BioGRID) [PMID 19690564]; UBE2L3 (BioGRID) [PMID 29643511]; UBE2N (IntAct/BioGRID) [PMID 19203578, 19203579, 20725033, 23255131, 24732096, 30529286 and 1 more].
RNF168 interacts with UBR5 (IntAct/BioGRID) [PMID 22884692]; USP10 (BioGRID) [PMID 27558965]; USP14 (BioGRID) [PMID 29995557]; USP7 (BioGRID) [PMID 25894431]; WBP2 (BioGRID) [PMID 27578003]; WFS1 (IntAct) [PMID 32814053]; ZRANB1 (BioGRID) [PMID 35944360].